Organism: Homo sapiens
Source: miEAA, GO Annotations indirect mature

microRNAs (93):
hsa-let-7b-5p, hsa-miR-1178-5p, hsa-miR-1236-3p, hsa-miR-125b-1-3p, hsa-miR-125b-5p, hsa-miR-127-5p, hsa-miR-1277-5p, hsa-miR-1292-5p, hsa-miR-135b-5p, hsa-miR-146a-5p, hsa-miR-16-5p, hsa-miR-181b-5p, hsa-miR-1827, hsa-miR-185-5p, hsa-miR-18a-3p, hsa-miR-192-5p, hsa-miR-204-5p, hsa-miR-215-5p, hsa-miR-218-5p, hsa-miR-2682-5p, hsa-miR-26b-5p, hsa-miR-299-5p, hsa-miR-31-5p, hsa-miR-3125, hsa-miR-3159,
hsa-miR-3163, hsa-miR-331-3p, hsa-miR-335-5p, hsa-miR-34b-5p, hsa-miR-370-3p, hsa-miR-3916, hsa-miR-3977, hsa-miR-4262, hsa-miR-4290, hsa-miR-4311, hsa-miR-4471, hsa-miR-449c-5p, hsa-miR-451a, hsa-miR-4641, hsa-miR-4643, hsa-miR-4666b, hsa-miR-4753-3p, hsa-miR-4789-3p, hsa-miR-5008-3p, hsa-miR-548a-5p, hsa-miR-548ab, hsa-miR-548ad-5p, hsa-miR-548ae-5p, hsa-miR-548ak, hsa-miR-548am-5p,
hsa-miR-548ap-5p, hsa-miR-548aq-5p, hsa-miR-548ar-5p, hsa-miR-548as-5p, hsa-miR-548au-3p, hsa-miR-548au-5p, hsa-miR-548ay-5p, hsa-miR-548az-5p, hsa-miR-548b-5p, hsa-miR-548bb-5p, hsa-miR-548c-5p, hsa-miR-548d-5p, hsa-miR-548h-5p, hsa-miR-548i, hsa-miR-548j-5p, hsa-miR-548n, hsa-miR-548o-5p, hsa-miR-548t-5p, hsa-miR-548w, hsa-miR-548y, hsa-miR-559, hsa-miR-5681a, hsa-miR-615-3p, hsa-miR-636, hsa-miR-6515-3p,
hsa-miR-653-5p, hsa-miR-654-3p, hsa-miR-6737-3p, hsa-miR-6758-5p, hsa-miR-6809-3p, hsa-miR-6856-5p, hsa-miR-6859-5p, hsa-miR-6869-5p, hsa-miR-6882-3p, hsa-miR-6889-3p, hsa-miR-6893-3p, hsa-miR-6894-3p, hsa-miR-7157-3p, hsa-miR-8059, hsa-miR-8485, hsa-miR-874-3p, hsa-miR-877-5p, hsa-miR-889-3p

microRNA set: response to vitamin D (GO:0033280)
